# tRNA methyltransferase complex

Organism: Homo sapiens
Source: Gene Ontology annotations
Aspect: cellular component
Evidence codes: IBA biological aspect of ancestor; IDA direct assay; IEA electronic annotation; IPI physical interaction

A multimeric protein complex involved in the methylation of specific nucleotides in tRNA.

Genes annotated directly (12):
- ALKBH8 (alkB homolog 8, tRNA methyltransferase): part of, IPI PMID:20123966
- BUD23 (BUD23 rRNA methyltransferase and ribosome maturation factor): part of, IPI PMID:25851604
- HSD17B10 (hydroxysteroid 17-beta dehydrogenase 10): part of, IPI PMID:23042678
- METTL1 (methyltransferase 1, tRNA methylguanosine): part of, IBA
- METTL6 (methyltransferase 6, tRNA N3-cytidine): part of, IPI PMID:38918637
- SARS1 (seryl-tRNA synthetase 1): part of, IPI PMID:38918637
- THUMPD2 (THUMP domain 2 tRNA and snRNA guanosine methyltransferase): part of, IDA PMID:37283053; IEA
- THUMPD3 (THUMP domain 3 tRNA guanosine methyltransferase): part of, IDA PMID:34948388; IDA PMID:37283053; IEA
- TRMT10C (tRNA methyltransferase 10C, mitochondrial RNase P subunit): part of, IPI PMID:23042678
- TRMT11 (tRNA methyltransferase 11): part of, IEA
- TRMT112 (tRNA methyltransferase activator subunit 11-2): part of, IPI PMID:20123966; IPI PMID:25851604; IDA PMID:34948388
- WDR4 (WDR4 tRNA N7-guanosine methyltransferase non-catalytic subunit): part of, IDA PMID:12403464; IBA

Further genes annotated to more specific terms (3):
- TRMT61A (tRNA methyltransferase 61A)
- TRMT61B (tRNA methyltransferase 61B)
- TRMT6 (tRNA methyltransferase 6 non-catalytic subunit)

Identifier: GO:0043527
Parent terms: is a methyltransferase complex
Child terms with annotated genes: tRNA (m1A) methyltransferase complex (3); tRNA (m2G10) methyltransferase complex (2); tRNA (m7G46) methyltransferase complex (2)
